disuse
Homo sapiens, Harmonizome dataset GeneRIF Biological Term Annotations

Set type: biological term
Association: gene-biological term associations from literature-supported statements describing functions of genes
Measurement: association by literature curation

Genes (7):
ATP2A1, ATP2A2, FBXO32, IGF1, SOST, TPP2, TRIM63
